Organism: Caenorhabditis elegans
Source: Alliance of Genome Resources curated wild-type expression

Genes expressed here (1):
- lin-29 (C2H2-type domain-containing protein;Zinc finger transcription factor lin-29): (Nematoda Life Stage, immunohistochemistry) PMID:9986728

Structure: V5R.pppapp
Male V5R.pppapp lineage cell, fuses into postembryonic seam hypodermal cells that makes alae.
Identifier: WBbt:0004724
Parent terms: is a se_male
